Organism: Homo sapiens
Source: Enrichr library Rummagene transcription factors
Set type: gene sets mined from supplementary tables of open-access papers
Resource: https://rummagene.com/

Genes (13):
- PRDX5 (peroxiredoxin 5)
- ADAM15 (ADAM metallopeptidase domain 15)
- BAD (BCL2 associated agonist of cell death)
- SERPING1 (serpin family G member 1)
- BACE2 (beta-secretase 2)
- UCHL1 (ubiquitin C-terminal hydrolase L1)
- ECEL1 (endothelin converting enzyme like 1)
- PSME1 (proteasome activator subunit 1)
- TNFAIP8 (TNF alpha induced protein 8)
- SERPINH1 (serpin family H member 1)
- COL6A3 (collagen type VI alpha 3 chain)
- EFNA1 (ephrin A1)
- DAP (death associated protein)

Gene list: PMC7479515-mmc8.xlsx-ST-RELA-variable-Unnamed 15 RELA
Study: PMC7479515
